GO term: intracellular water homeostasis
Species: Sus scrofa
Database: Gene Ontology annotations
Description: A homeostatic process involved in the maintenance of a steady state level of water within a cell.
Identifier: GO:0009992
Synonyms: cellular water homeostasis
Parent terms: is a cell volume homeostasis; is a intracellular chemical homeostasis
Aspect: biological process
Evidence codes: IBA biological aspect of ancestor; IEA electronic annotation; ISS sequence or structural similarity

Genes annotated directly (6):
- AQP11 (aquaporin 11): involved in, IBA; IEA
- AQP1 (aquaporin 1): involved in, IEA; ISS
- SCT (secretin): involved in, ISS
- AQP12 (aquaporin 12): involved in, IBA
- AQP4 (aquaporin 4): involved in, IEA
- CLN3 (CLN3 lysosomal/endosomal transmembrane protein, battenin): involved in, IEA
